phospholipid dephosphorylation
Candida albicans SC5314, Gene Ontology annotations

The process of removing one or more phosphate groups from a phosphorylated lipid, any member of a group of substances soluble in lipid solvents but only sparingly soluble in aqueous solvents.

Identifier: GO:0046839
Parent terms: is a dephosphorylation; is a lipid modification
Child terms with annotated genes: phosphatidylinositol dephosphorylation (7)
Aspect: biological process
Evidence codes: IBA biological aspect of ancestor

Genes annotated directly: involved in, IBA (5):
DPP3, CAALFM_C600230WA, DPP1, DPP2, CAALFM_C101400CA

Further genes annotated to more specific terms (7):
- CAALFM_C108860CA (phosphatidylinositol-3-phosphatase)
- CAALFM_C603040CA (phosphatidylinositol-3,5-bisphosphate 5-phosphatase)
- INP51 (phosphoinositide 5-phosphatase)
- INP52
- INP54
- SAC1 (phosphatidylinositol-3-phosphatase)
- TEP1 (putative phosphatidylinositol-3,4,5-trisphosphate 3-phosphatase)
